Organism: Homo sapiens
Source: ChEA3 tissue library, endocrine glands
Content: genes co-expressed with the factor in samples of this tissue

Co-expressed genes (300):
STXBP5L, SLC26A4, WDR72, KIT, ELMO1, CDH16, TPO, SMOC2, MATN2, DIO2, SORBS2, IPCEF1, SCUBE3, SLC4A4, SLC1A1, LPCAT2, ID4, BCL2, OGDHL, BMP8B, DGKI, GALNT18, CSGALNACT1, WSCD2, FAM167A,
RYR2, TRMT9B, MTCH1, C16orf89, TSHR, RP11-529A4.4, PRR15L, CDON, COL23A1, AKT2, DPY19L2, SLC5A5, ADD3, AC009237.17, AC009238.7, SBF1, IYD, CREB3L2, DIO1, PFKFB2, LRP1B, SLC20A2, CRYBG3, FOXE1, HSP90B1,
FCGBP, SLC25A42, ARHGAP6, TG, EPB41L4B, CTD-2182N23.1, ZNF804B, ANGPTL1, SH3RF1, RIOX2, GLIS3, LRIG1, BMP7, SEMA3D, USP54, ADGRA3, FHDC1, IGFBPL1, HSD17B3, PLEKHH1, NEBL, OXCT2, GLUL, LRP2, PRKCQ,
MPPED2, PLA2R1, PRDM16, TMT1A, EPHA3, SLC5A8, TRIM2, AHCYL2, GOLGA8N, PLCH1, PGF, PARP8, BMP8A, CUX2, HIRA, ITPR1, HLF, RRBP1, NR3C2, GLT8D2, HSD17B4, BANF2, IRS4, OCA2, ADM2,
PKHD1L1, SLC26A7, GNA14, CCDC85A, PAX8, SERTM1, OR6R1P, LRP8, SNED1, CD24, HGD, ATP6V0E2, RP11-419L20.2, CAMK1D, TCEA1P3, PRKX, PTPN4, SMAD9, FGFR2, HTR1E, MAGI1, SYNDIG1, ZFP62, HECTD4, DMKN,
TNFRSF11B, PBX4, KLHL8, ADIG, APBB2, STARD13, MMP15, PRAG1, PRTG, HOMER1, ST6GALNAC2, SYNE2, SSR1P1, CABIN1, WWOX, TDRD5, RAPH1, ZNF148, RAG2, GRIK4, RIMS4, PRDM11, GPX3, RP11-528A10.2, GTF3C1,
FMOD, SYTL3, ENPP1, EDARADD, TMEM164, GALNT17, ARMC8P1, SASH1, POLI, CLCNKB, COL9A3, CWH43, SPTLC3, BFSP2, SETX, SACK1F, TEX47, ATOH8, KDM4B, NFIA, LINGO2, CYTH3, LRGUK, LIPG, RP11-482L11.1,
GARIN6, ID1, FRAS1, SETD3, HYOU1, CTAGE4, CLN5, IFTAP, RAP1GAP, DEPTOR, SLC5A7, BNIP3P18, RORC, TAPBPL, AIF1L, TIMP3, SETBP1, ISM1, TMEM178B, TXNL1, FAAH, DNAH7, RP11-1J11.1, KATNIP, SULT1C2,
ERO1B, SNTA1, REEP5, SLC25A15P3, TDRD6, CRY2, MINDY1, SLFN11, INHBC, GTF2I, TMEM123, ASAH1, IP6K3, GBA3, QRICH2, ALDH1A1, KLHL3, KSR1, CRABP1, OXCT2P1, TPPP, CFAP43, KY, FAM151A, PDIA3,
STOX2, CTNND1, LRRC2, ARAP2, RABGAP1, KCTD10, NEK11, TMEM232, CALR, KCNA1, DNAH6, CYB5D1, RALGAPA2, DOCK1, KDM1B, ABTB3, ARHGEF5, SGCD, TMED10, CELSR2, C2CD5, CYBRD1, NTRK2, DDX31, SNX4,
PDE8B, KRT71, SORT1, SORD, APMAP, SDC2, CAPSL, IFT140, ZFYVE9, TOM1L2, BMPR1A, AQP4, TFCP2L1, TEX2, SLC25A29, PTPN21, CDR2, RAPGEF2, RP1-131F15.2, LIMK2, RP11-73M18.11, TFF3, RP11-57G22.1, LTBP2, PWWP3B,
ZNF132, OTOS, MYO5C, AKR1E2, NT5C2, LRRC75B, TMEM50B, SLC39A11, DPY19L2P1, LY75, RCBTB2, RP11-10G15.4, TSHZ3, CTSLP4, PARM1, C3orf52, SLC25A15, CFAP276, SLA, SPECC1L, GOLGB1, ARHGAP31, RP11-787D11.1, LOXHD1, RP11-317B3.2

Transcription factor: ZMAT4 (zinc finger matrin-type 4)
